positive regulation of myeloid dendritic cell activation
Rattus norvegicus, Gene Ontology annotations

Any process that stimulates, induces or increases the rate of myeloid dendritic cell activation.

Identifier: GO:0030887
Synonyms: up regulation of myeloid dendritic cell activation; up-regulation of myeloid dendritic cell activation; upregulation of myeloid dendritic cell activation
Parent terms: is a positive regulation of leukocyte activation; is a regulation of myeloid dendritic cell activation
Regulates: positively regulates myeloid dendritic cell activation
Aspect: biological process
Evidence codes: IDA direct assay; ISO sequence orthology; ISS sequence or structural similarity

Genes annotated directly (2):
- Clec4d (C-type lectin domain family 4, member D): involved in, ISS; ISO
- Klrk1 (killer cell lectin like receptor K1): involved in, IDA PMID:17369187
